Organism: Mus musculus
Source: Mouse Genome Informatics, Mammalian Phenotype annotations of single-gene genotypes

Genes whose perturbation gives this phenotype (4):
- Gata4 (GATA binding protein 4): Gata4<tm1Sho>/Gata4<tm1Sho> PMID:11297508
- Zfpm2 (zinc finger protein, multitype 2): Zfpm2<tm1Sho>/Zfpm2<tm1Sho> PMID:10892744
- Myh10 (myosin, heavy polypeptide 10, non-muscle): Myh10<tm2Rsad>/Myh10<tm2Rsad> PMID:29084269; Myh10<ehc>/Myh10<ehc> PMID:29084269; Myh10<ehc>/Myh10<tm2Rsad> PMID:29084269
- Sptbn1 (spectrin beta, non-erythrocytic 1): Sptbn1<tm1a(EUCOMM)Wtsi>/Sptbn1<tm1a(EUCOMM)Wtsi> PMID:24064296

Phenotype: absent coronary vessels
absence of the arteries and veins that supply blood to the heart or return blood from the heart muscles to the circulation
Identifier: MP:0010561
Parent terms: is a abnormal coronary vessel morphology
